Organism: Caenorhabditis elegans
Source: WormBase anatomy annotations

Genes expressed here (4):
- ceh-41 (Homeobox domain-containing protein): WBPaper00040986
- hcp-3 (Histone H3-like centromeric protein hcp-3): uncertain, WBPaper00005281
- nhr-69 (Nuclear hormone receptor family member nhr-69): WBPaper00040986
- pal-1 (Homeobox protein pal-1): WBPaper00004499

Genes expressed here: enriched, WBPaper00061340 (300):
aagr-4, aass-1, acbp-3, acn-1, aco-1, acox-1.1, acs-5, acsd-1, ahcy-1, aldo-2, alh-10, alh-9, amdh-1, argn-1, B0205.4, B0365.9, B0393.5, B0410.3, best-3, bus-18, C05C8.7, C06C3.4, C06E7.88, C15A11.7, C17C3.1,
C24B5.4, C26B9.3, C26F1.1, C27D8.2, C27D8.3, C29E4.15, C31C9.7, C31H2.4, C35E7.10, C39D10.8, C44C1.1, C44E12.1, C47E12.13, C48E7.1, C49F5.13, C51E3.6, cal-5, cat-4, cbl-1, ceeh-1, cest-24, chpf-2, cht-1, chw-1, cima-1,
cki-2, clec-1, clec-196, col-121, col-176, col-43, col-76, cpg-20, cpg-24, cpg-8, cpin-1, cutl-2, cyn-6, cyp-13A10, cyp-13B1, cyp-13B2, cyp-29A4, cyp-34A1, cysl-2, D1005.2, D1014.2, D2023.1, dbd-2, dcar-1, dct-6,
ddx-19, dhp-1, dhs-21, dhs-27, dhs-28, dhs-4, dhs-8, dmsr-13, dpy-10, dpy-11, dpy-14, dpy-17, dpy-2, dpy-3, dpy-7, dsl-3, dsl-6, E04F6.6, elt-3, F11A5.9, F11E6.4, F11E6.9, F15B9.8, F16B4.4, F31C3.6,
F32H2.6, F32H5.3, F37A4.4, F37C4.4, F41C3.2, F41E6.5, F41E7.2, F45D3.3, F45D3.4, F45E1.4, F45E10.2, F46F11.7, F46G11.6, F48F7.3, F53B3.5, F55C9.3, F55C9.5, F57B9.1, F58H10.1, F59C6.16, F59D6.1, fah-1, far-3, far-5, fasn-1,
fbn-1, fbxa-42, fbxa-46, fkb-3, frpr-7, gly-6, gmap-1, gpdh-1, gpdh-2, grsp-3, gst-19, gst-20, gst-42, gtnt-2, gtnt-51, H40L08.2, H41C03.1, haao-1, hch-1, hecw-1, hgo-1, hpd-1, hxk-1, idh-1, ifa-3,
igdb-3, ins-34, K01A2.5, K02E10.4, K09G1.1, K10D3.6, kynu-1, lact-5, lam-3, let-4, let-653, lfe-2, lips-10, lrp-1, mab-21, maoc-1, mca-1, mfsc-1, mlt-11, mlt-2, mlt-3, mlt-8, mtre-1, nab-1, nac-1,
nac-2, nekl-2, nhr-14, nhr-147, nhr-178, nhr-208, nhr-43, nhr-57, nhr-62, nhr-97, nhx-1, nhx-3, nit-1, nlp-29, nlp-31, nlp-33, nnt-1, noah-1, noah-2, nsph-1.2, odc-1, pah-1, pcbd-1, pdi-2, pgph-2,
pgph-3, phdh-1, pmp-2, pmt-1, pmt-2, prx-5, ptr-1, ptr-23, ptr-25, pyk-2, qdpr-1, R01H10.4, R05D3.9, R08E5.1, R11F4.1, R148.5, ras-2, rhr-2, rhy-1, rips-1, rmd-2, rml-3, rml-4, rml-5, sams-1,
slc-25A29, sma-1, spe-27, sqrd-1, sqt-3, srb-19, sre-16, sri-40, srlf-1, srm-1, sru-20, swm-1, sym-1, T01D1.8, T04F3.1, T09A5.4, T14B4.5, T19B10.5, T19C4.1, T22B7.3, T24C12.3, T25B9.1, T27D12.6, T28C6.8, taap-1,
tag-10, tatn-1, tbx-8, tdo-2, ttc-36, ttr-18, ttr-2, ttr-20, ttr-3, txdc-12.1, txdc-12.2, txt-5, ugt-58, ugt-60, ugt-61, upp-1, vab-19, VC5.2, ven-1, W10C8.5, wrt-10, Y102A11A.5, Y105C5B.9, Y110A2AL.4, Y15E3A.4,
Y22D7AL.9, Y23H5B.8, Y37A1A.2, Y37E3.30, Y38H8A.1, Y41D4B.6, Y45F10B.59, Y47G6A.21, Y54E10A.17, Y54E5A.8, Y55B1BL.1, Y57G11C.31, Y58A7A.2, Y62E10A.19, Y71F9B.9, Y77E11A.23, Y9C9A.5, ZC449.2, ZK1307.1, ZK185.3, ZK380.5, ZK402.3, ZK550.6, ZK632.4, ZK669.2

Structure: Cpappd
embryonic cell
Identifier: WBbt:0006100
Parent terms: is a embryonic cell
